Organism: Homo sapiens
Source: Orphanet rare diseases and associated genes

Associated genes (1):
- SOX3 (SRY-box transcription factor 3): disease-causing germline mutation(s), PMID:12428212 PMID:22139958

Disease: X-linked intellectual disability with isolated growth hormone deficiency
Identifier: ORPHA:67045
Parent terms: is a Rare syndromic intellectual disability without multiple congenital anomalies/dysmorphic syndrome; is a Isolated growth hormone deficiency type III
